VIPR2 (Homo sapiens): relations recorded in curated interaction databases

VIPR2 interacts with ABCB8 (BioGRID) [PMID 33961781]; ADCK1 (IntAct/BioGRID) [PMID 28514442, 33961781]; ADCYAP1 (HPRD) [PMID 8146174]; ADGRE5 (BioGRID) [PMID 33961781]; ADGRG1 (BioGRID) [PMID 33961781]; AGPAT3 (BioGRID) [PMID 33961781]; AGPAT4 (IntAct/BioGRID) [PMID 28514442, 33961781]; AIG1 (IntAct/BioGRID) [PMID 28514442]; ALG10 (IntAct/BioGRID) [PMID 28514442, 33961781]; ALG3 (BioGRID) [PMID 33961781]; ALG8 (IntAct/BioGRID) [PMID 28514442]; APP (BioGRID) [PMID 21832049]; ATP12A (BioGRID) [PMID 33961781]; ATP13A3 (BioGRID) [PMID 33961781]; ATP1A3 (BioGRID) [PMID 33961781]; ATP5F1A (IntAct/BioGRID) [PMID 28514442, 33961781]; ATP5F1B (IntAct/BioGRID) [PMID 28514442, 33961781]; ATP5F1C (BioGRID) [PMID 33961781]; ATP5F1D (BioGRID) [PMID 33961781]; ATP5PB (BioGRID) [PMID 33961781]; ATP5PO (BioGRID) [PMID 33961781]; ATP6V1H (BioGRID) [PMID 33961781]; AUP1 (BioGRID) [PMID 33961781]; BRAT1 (IntAct/BioGRID) [PMID 28514442, 33961781]; BRI3BP (BioGRID) [PMID 33961781].
VIPR2 interacts with BTAF1 (IntAct/BioGRID) [PMID 28514442, 33961781]; BZW2 (IntAct/BioGRID) [PMID 28514442, 33961781]; C15orf61 (IntAct/BioGRID) [PMID 28514442]; CAV2 (BioGRID) [PMID 33961781]; CDS1 (IntAct/BioGRID) [PMID 28514442, 33961781]; CERS2 (IntAct/BioGRID) [PMID 28514442, 33961781]; CERS5 (IntAct/BioGRID) [PMID 28514442, 33961781]; CERS6 (IntAct/BioGRID) [PMID 28514442, 33961781]; CHAC1 (BioGRID) [PMID 33961781]; CIP2A (IntAct/BioGRID) [PMID 28514442, 33961781]; CLN3 (BioGRID) [PMID 33961781]; CMTM4 (IntAct/BioGRID) [PMID 28514442, 33961781]; CMTM6 (BioGRID) [PMID 33961781]; COG1 (BioGRID) [PMID 33961781]; COG4 (BioGRID) [PMID 33961781]; COQ8B (IntAct/BioGRID) [PMID 28514442, 33961781]; COX15 (BioGRID) [PMID 33961781]; CSNK1E (BioGRID) [PMID 33961781]; CXCR4 (IntAct/BioGRID) [PMID 28514442, 33961781]; CYFIP2 (BioGRID) [PMID 33961781]; CYP2S1 (IntAct/BioGRID) [PMID 28514442, 33961781]; DAD1 (IntAct/BioGRID) [PMID 28514442]; DBNDD2 (IntAct/BioGRID) [PMID 28298427]; DERL1 (BioGRID) [PMID 33961781]; DGAT1 (BioGRID) [PMID 33961781].
VIPR2 interacts with DHCR24 (BioGRID) [PMID 33961781]; DNAAF5 (IntAct/BioGRID) [PMID 28514442, 33961781]; DUSP14 (BioGRID) [PMID 33961781]; DYM (IntAct/BioGRID) [PMID 28514442, 33961781]; EBP (IntAct/BioGRID) [PMID 28514442, 33961781]; ECSIT (IntAct/BioGRID) [PMID 28514442, 33961781]; EFHD1 (BioGRID) [PMID 33961781]; EI24 (BioGRID) [PMID 33961781]; ELOVL1 (BioGRID) [PMID 33961781]; ELOVL2 (IntAct/BioGRID) [PMID 28514442, 33961781]; EMC7 (BioGRID) [PMID 33961781]; ERBIN (BioGRID) [PMID 15123239]; ERMP1 (IntAct/BioGRID) [PMID 28514442, 33961781]; EVI5L (IntAct/BioGRID) [PMID 28514442, 33961781]; EXOC6 (BioGRID) [PMID 33961781]; FABP4 (BioGRID) [PMID 33961781]; FAM234A (BioGRID) [PMID 33961781]; FAM241A (IntAct/BioGRID) [PMID 28514442, 33961781]; FAM241B (IntAct/BioGRID) [PMID 28514442, 33961781]; FANCD2 (BioGRID) [PMID 33961781]; FASTKD1 (IntAct/BioGRID) [PMID 28514442, 33961781]; FIRRM (IntAct/BioGRID) [PMID 28514442, 33961781]; FITM2 (IntAct/BioGRID) [PMID 28514442, 33961781]; FLVCR1 (BioGRID) [PMID 33961781]; GEMIN4 (BioGRID) [PMID 33961781].
VIPR2 interacts with GHITM (BioGRID) [PMID 33961781]; GLMN (IntAct/BioGRID) [PMID 28514442]; GPAT3 (BioGRID) [PMID 33961781]; GPAT4 (BioGRID) [PMID 33961781]; GPR89A (IntAct/BioGRID) [PMID 28514442, 33961781]; GPR89B (BioGRID) [PMID 28514442, 33961781]; GPRC5C (IntAct/BioGRID) [PMID 28514442, 33961781]; HACD2 (IntAct/BioGRID) [PMID 28514442, 33961781]; HEATR1 (BioGRID) [PMID 33961781]; HEATR3 (IntAct/BioGRID) [PMID 28514442, 33961781]; HMGCR (BioGRID) [PMID 33961781]; HMOX2 (IntAct/BioGRID) [PMID 28514442, 33961781]; HSDL1 (IntAct/BioGRID) [PMID 28514442]; ICMT (BioGRID) [PMID 33961781]; INTS1 (BioGRID) [PMID 33961781]; INTS2 (BioGRID) [PMID 33961781]; IPO11 (BioGRID) [PMID 33961781]; KDELR1 (BioGRID) [PMID 33961781]; KDELR3 (BioGRID) [PMID 33961781]; KDSR (BioGRID) [PMID 33961781]; KIAA2013 (BioGRID) [PMID 33961781]; LGALS1 (IntAct/BioGRID) [PMID 28514442, 33961781]; LMBRD2 (IntAct/BioGRID) [PMID 28514442, 33961781]; LNPK (IntAct/BioGRID) [PMID 28514442]; LRRC15 (BioGRID) [PMID 33961781].
VIPR2 interacts with MAVS (IntAct/BioGRID) [PMID 28514442]; MMS22L (BioGRID) [PMID 33961781]; MPDU1 (BioGRID) [PMID 33961781]; MRS2 (BioGRID) [PMID 33961781]; MSMO1 (BioGRID) [PMID 33961781]; MT-ND4 (IntAct/BioGRID) [PMID 28514442, 33961781]; MTOR (IntAct/BioGRID) [PMID 28514442, 33961781]; MTX1 (IntAct/BioGRID) [PMID 28514442, 33961781]; NCAPD2 (BioGRID) [PMID 33961781]; NCAPG2 (BioGRID) [PMID 33961781]; NOMO1 (BioGRID) [PMID 33961781]; NOP9 (IntAct/BioGRID) [PMID 28514442, 33961781]; NR2F2 (IntAct/BioGRID) [PMID 28514442, 33961781]; NTSR1 (BioGRID) [PMID 33961781]; NUP205 (BioGRID) [PMID 33961781]; OPA1 (IntAct/BioGRID) [PMID 28514442, 33961781]; ORC5 (IntAct/BioGRID) [PMID 28514442, 33961781]; OSBPL5 (BioGRID) [PMID 33961781]; OTULIN (IntAct/BioGRID) [PMID 28514442]; OXA1L (BioGRID) [PMID 33961781]; PDS5A (IntAct/BioGRID) [PMID 28514442, 33961781]; PDS5B (IntAct/BioGRID) [PMID 28514442, 33961781]; PDXDC2P (BioGRID) [PMID 33961781]; PGAP4 (IntAct/BioGRID) [PMID 28514442, 33961781]; PIGG (BioGRID) [PMID 33961781].
VIPR2 interacts with PIGN (IntAct/BioGRID) [PMID 28514442, 33961781]; PIGO (BioGRID) [PMID 33961781]; PIGS (BioGRID) [PMID 33961781]; PLIN3 (IntAct/BioGRID) [PMID 28514442, 33961781]; POMGNT1 (BioGRID) [PMID 33961781]; POMK (IntAct/BioGRID) [PMID 28514442, 33961781]; PTDSS2 (BioGRID) [PMID 33961781]; RAB21 (IntAct/BioGRID) [PMID 28514442]; RABGAP1 (IntAct/BioGRID) [PMID 28514442, 33961781]; RABGAP1L (IntAct/BioGRID) [PMID 28514442, 33961781]; RABL3 (BioGRID) [PMID 33961781]; REEP4 (IntAct/BioGRID) [PMID 28514442, 33961781]; RETREG3 (BioGRID) [PMID 33961781]; RFT1 (BioGRID) [PMID 33961781]; RGS14 (IntAct/BioGRID) [PMID 28298427]; RIF1 (BioGRID) [PMID 33961781]; RINT1 (IntAct/BioGRID) [PMID 28514442, 33961781]; SAAL1 (IntAct/BioGRID) [PMID 28514442, 33961781]; SC5D (IntAct/BioGRID) [PMID 28514442, 33961781]; SELENBP1 (BioGRID) [PMID 33961781]; SERINC1 (IntAct/BioGRID) [PMID 28514442, 33961781]; SETX (IntAct/BioGRID) [PMID 28514442, 33961781]; SLC19A2 (IntAct/BioGRID) [PMID 28514442, 33961781]; SLC25A4 (BioGRID) [PMID 33961781]; SLC30A7 (BioGRID) [PMID 33961781].
VIPR2 interacts with SLC35F1 (IntAct/BioGRID) [PMID 28514442, 33961781]; SLC35F2 (IntAct/BioGRID) [PMID 28514442, 33961781]; SLC39A1 (IntAct/BioGRID) [PMID 28514442, 33961781]; SLC39A4 (BioGRID) [PMID 33961781]; SLC4A2 (BioGRID) [PMID 33961781]; SLC5A3 (IntAct/BioGRID) [PMID 28514442, 33961781]; SLC7A6 (BioGRID) [PMID 33961781]; SNX17 (IntAct/BioGRID) [PMID 28514442, 33961781]; SPG11 (IntAct/BioGRID) [PMID 28514442, 33961781]; STOM (BioGRID) [PMID 33961781]; SURF4 (IntAct/BioGRID) [PMID 28514442, 33961781]; SYNGR2 (IntAct/BioGRID) [PMID 28514442, 33961781]; SYNJ2BP (BioGRID) [PMID 33961781]; TBC1D15 (BioGRID) [PMID 33961781]; TBRG4 (IntAct/BioGRID) [PMID 28514442, 33961781]; THADA (BioGRID) [PMID 33961781]; THEM6 (BioGRID) [PMID 33961781]; TMEM161A (BioGRID) [PMID 33961781]; TMEM164 (IntAct/BioGRID) [PMID 28514442, 33961781]; TMEM186 (IntAct/BioGRID) [PMID 28514442, 33961781]; TMEM245 (IntAct/BioGRID) [PMID 28514442, 33961781]; TMEM41A (IntAct/BioGRID) [PMID 28514442]; TNPO2 (BioGRID) [PMID 33961781]; TNPO3 (IntAct/BioGRID) [PMID 28514442, 33961781]; TP53 (IntAct) [PMID 20227041].
VIPR2 interacts with TRPM4 (BioGRID) [PMID 33961781]; TUBGCP2 (IntAct/BioGRID) [PMID 28514442, 33961781]; UNC93B1 (BioGRID) [PMID 33961781]; URM1 (IntAct) [PMID 25416956]; USP24 (IntAct/BioGRID) [PMID 28514442, 33961781]; VEZT (IntAct/BioGRID) [PMID 28514442, 33961781]; VIP (HPRD) [PMID 8146174]; VIRMA (BioGRID) [PMID 29507755]; VKORC1L1 (BioGRID) [PMID 33961781]; VPS18 (IntAct/BioGRID) [PMID 28514442, 33961781]; VPS8 (IntAct/BioGRID) [PMID 28514442, 33961781]; WFS1 (BioGRID) [PMID 33961781]; XPO4 (IntAct/BioGRID) [PMID 28514442, 33961781]; XPO5 (BioGRID) [PMID 33961781]; XPO7 (IntAct/BioGRID) [PMID 28514442, 33961781]; YIF1B (BioGRID) [PMID 33961781]; YIPF3 (IntAct/BioGRID) [PMID 28514442, 33961781]; YIPF4 (IntAct/BioGRID) [PMID 28514442]; ZDHHC13 (BioGRID) [PMID 33961781]; ZDHHC17 (BioGRID) [PMID 33961781]; ZW10 (IntAct/BioGRID) [PMID 28514442, 33961781].